adult distal lamina satellite glial cell
Drosophila melanogaster, Alliance of Genome Resources curated wild-type expression

Glial cell found in the distal part of the cell body rind of the lamina. It lies in a layer beneath the pseudocartridge glial cells, and above the proximal satellite glial cells (Kremer et al., 2017). These cells are uniformly large and oblong in shape along the anterior-posterior axis (Kremer et al., 2017). They form honeycomb-like shapes that ensheath cell bodies of monopolar neurons of the lamina cortex as well as neuronal tracts (Edwards and Meinertzhagen, 2010; Kremer et al., 2017). They lie partly on top of one another and one honeycomb may be formed by two cells. There is approximately one distal satellite glial cell for every 6 groups of monopolar neurons (Edwards et al., 2012) and around 125 of these cells per optic lobe (Edwards et al., 2012; Kremer et al., 2017).

Identifier: FBbt:00100523
Synonyms: adult lamina distal cortex glial cell; L-dCG
Parent terms: is a adult lamina satellite glial cell

Genes expressed here (5):
- dimm (dimmed): (pharate adult stage P14, in situ reporter) PMID:22351615; (adult stage, in situ reporter) PMID:29726932; 5 more
- Gli (Gliotactin): (pharate adult stage, in situ reporter) PMID:22351615; (adult stage, in situ reporter) PMID:22351615
- moody (moody): (adult stage, in situ reporter) PMID:29726932
- nrv2 (nervana 2): (adult stage, in situ reporter) PMID:22351615; (pharate adult stage, in situ reporter) PMID:22351615
- Ntan1 (N-terminal amidohydrolase 1): (adult stage, in situ reporter) PMID:22351615; (adult stage, in situ reporter) PMID:29726932; 1 more
